GO term: regulation of postsynaptic membrane potential
Species: Drosophila melanogaster
Database: Gene Ontology annotations
Description: Any process that modulates the potential difference across a post-synaptic membrane.
Identifier: GO:0060078
Synonyms: regulation of post-synaptic membrane potential
Parent terms: is a regulation of membrane potential
Child terms with annotated genes: excitatory postsynaptic potential (22)
Aspect: biological process
Evidence codes: IEA electronic annotation; IMP mutant phenotype

Genes annotated directly (3):
- Rab6 (Rab6): involved in, IMP PMID:21835342
- para (paralytic): involved in, IMP PMID:28326013
- Rich (RIC1 homolog): involved in, IMP PMID:21835342

Genes annotated directly: involved in, IEA (31):
CG8916 clumsy GluRIA GluRIB GluRIIA GluRIIB GluRIIC GluRIID GluRIIE Grd Grik Ir21a Ir25a Ir64a Ir75d Ir76b Ir8a Ir93a KaiR1D nAChRalpha1 nAChRalpha2 nAChRalpha3 nAChRalpha4 nAChRalpha5 nAChRalpha6
nAChRalpha7 nAChRbeta1 nAChRbeta2 nAChRbeta3 Nmdar2 NtR

Further genes annotated to more specific terms (10):
- SecCl (Secretory chloride channel)
- pHCl-2 (pH-sensitive chloride channel 2)
- CG6927 (uncharacterized protein)
- Smn (survival motor neuron)
- HisCl1 (Histamine-gated chloride channel subunit 1)
- Rab3GAP1 (RAB3 GTPase activating protein subunit 1)
- ort (ora transientless)
- pHCl-1 (pH-sensitive chloride channel 1)
- GluClalpha (Glutamate-gated chloride channel subunit alpha)
- alka (alkaliphile)
